VirusMINT
Organism: Homo sapiens
Source: Enrichr
Each entry lists human proteins that interact, or are predicted to interact, with a virus or viral protein.

## Human papillomavirus type 3
Genes: DLG1, UBE3A

## Cottontail rabbit papillomavirus
Genes: DLG1

## Human herpesvirus 6
Genes: MAPK1

## Human cytomegalovirus (strain Towne)
Genes: PML

## Hepatitis delta virus (isolate D380)
Genes: NPM1

## Human immunodeficiency virus type 1 (isolate HXB3)
Genes: CD4, BTRC

## Rous sarcoma virus (strain Prague C)
Genes: NEDD4

## Ebola virus (strain Zaire Mayinga)
Genes: NEDD4

## Human papillomavirus type 8
Genes: CEBPA, CEBPB, MAGI1, DLG1, GPS2, EP300, XRCC1, NAP1L1

## Cottontail rabbit papillomavirus (strain Kansas)
Genes: BRD4, MAGI1, DLG1

## Hepatitis C virus genotype 1b (isolate Taiwan)
Genes: CREB3

## Saimiriine herpesvirus 2 (strain 488)
Genes: LCK, CD4

## Bovine papillomavirus type 2
Genes: BRD4

## Poliovirus type 1 (strain Sabin)
Genes: CAV1, PVR

## Hepatitis C virus genotype 1a (isolate H)
Genes: VAPA, ACTN1, APOA2, PITX1

## Human cytomegalovirus
Genes: TRAF6

## Hepatitis C virus genotype 1b (isolate BK)
Genes: PKM

## Vaccinia virus
Genes: LAMA1, TNF

## Human immunodeficiency virus type 1 (isolate NDK)
Genes: PTMA

## JC polyomavirus
Genes: PURA, YBX1

## Human SARS coronavirus
Genes: ATP6V1G1, SUMO1, HNRNPA1

## Human papillomavirus type 45
Genes: TNPO1

## Human herpesvirus 1
Genes: NFKBIA, SRSF3, SRPK1, NECTIN1

## Saimiriine herpesvirus 2 (strain 11)
Genes: CDK6

## Hepatitis C virus genotype 1b (isolate Con1)
Genes: PKM

## Human immunodeficiency virus type 2 (isolate BEN)
Genes: CCNT1

## Influenza A virus (strain A/Aichi/2/1968 H3N2)
Genes: PIK3R1

## Influenza A virus (strain A/Puerto Rico/8/34 H1N1)
Genes: HSPA8, MCM4, MCM5, MCM7, PIK3R2, EZR, MCM2, MCM3

## Human herpesvirus 2
Genes: GTF2B

## Sendai virus (strain Fushimi)
Genes: IFIH1

## Human herpesvirus 1 (strain Patton)
Genes: TNFRSF14

## Human immunodeficiency virus type 1 (isolate ELI)
Genes: LYN, SRC, HCK

## Human immunodeficiency virus type 1 (isolate ARV2/SF2)
Genes: LYN, SRC, FYN, HCK

## Autographa californica nuclear polyhedrosis virus
Genes: CASP8

## Human papillomavirus type 58
Genes: MCM7

## Cercopithecine herpesvirus 12
Genes: SYK, NEDD4L, WWP2, ITCH

## Human T-cell leukemia virus type I (isolate Caribbea)
Genes: WWP1, WWP2

## Bacteriophage PBS2
Genes: UNG

## Human immunodeficiency virus type 1 (isolate Lai)
Genes: LYN, SRC, FYN, HCK

## Hepatitis C virus subtype 1a
Genes: LYN, FYN, HCK

